microRNA set: negative regulation of interleukin-17 production (GO:0032700)
Species: Mus musculus
Database: miEAA, GO Annotations indirect mature

microRNAs (32):
- mmu-miR-466f-3p
- mmu-miR-340-5p
- mmu-miR-130b-3p
- mmu-miR-27a-3p
- mmu-miR-425-5p
- mmu-miR-182-5p
- mmu-miR-181b-5p
- mmu-miR-758-3p
- mmu-miR-223-3p
- mmu-miR-125a-5p
- mmu-miR-301b-3p
- mmu-miR-9-5p
- mmu-miR-466o-3p
- mmu-miR-205-5p
- mmu-miR-466p-3p
- mmu-miR-210-3p
- mmu-miR-29b-2-5p
- mmu-miR-466b-3p
- mmu-miR-212-5p
- mmu-miR-7a-5p
- mmu-miR-466c-3p
- mmu-let-7b-5p
- mmu-miR-203-3p
- mmu-miR-1967
- mmu-let-7e-5p
- mmu-miR-1b-5p
- mmu-miR-124-3p
- mmu-miR-146a-5p
- mmu-miR-3097-5p
- mmu-miR-466m-3p
- mmu-miR-125b-5p
- mmu-miR-149-5p
